Nager acrofacial dysostosis
Mus musculus, Alliance of Genome Resources disease annotations

An acrofacial dysostosis characterized by underdeveloped cheek bones, very small lower jaw, cleft palate, defects in the middle ear, absent eyelashes, and a notch in the lower eyelids called a coloboma, in children.

Identifier: DOID:5768
Synonyms: acrofacial dysostosis 1, Nager type; Acrofacial Dysostosis, Nager Type; AFD; AFD1; AFD, Nager type; Mandibulofacial dysostosis, Treacher Collins type, with limb anomalies
Parent terms: is a acrofacial dysostosis; is a Mandibulofacial Dysostosis
Evidence codes: IEA electronic annotation

Associated genes (1):
- Sf3b4 (splicing factor 3b, subunit 4): implicated via orthology, IEA based on SF3B4 (Hsa)
